positive regulation of lamellipodium assembly
Homo sapiens, miEAA, miRPathDB GO Biological process mature

microRNAs (11):
- hsa-miR-101-3p
- hsa-miR-133a-3p
- hsa-miR-133b
- hsa-miR-144-3p
- hsa-miR-146a-5p
- hsa-miR-200b-3p
- hsa-miR-22-3p
- hsa-miR-224-5p
- hsa-miR-29b-3p
- hsa-miR-30c-5p
- hsa-miR-583
